JUNB (JunB proto-oncogene, AP-1 transcription factor subunit)
Homo sapiens, ChEA3 tissue library, osteoblast

Content: genes co-expressed with the factor in samples of this tissue

Co-expressed genes (300):
CRTC1, ADAMTSL4, ZFP36, CAPN3, ATG16L2, PLA2G6, MTMR9LP, RP11-813P10.2, IRF2BPL, PER1, MAP3K12, PRRT2, NFATC4, CHKB-CPT1B, SLC16A5, NUMA1, ZFP36L2, A4GALT, CBX7, SIX5, TNFSF12, C1R, PCED1A, SBNO2, TMEM198B,
METTL25B, SERPING1, ZBTB7A, STAT6, MOB3C, NYNRIN, TOB2, GPR153, B3GNT9, XPC, AVIL, CEBPB, OBSL1, CSPG4P5, ABTB1, SLC26A6, PLEKHH3, CD81, LPIN3, C1RL, CCDC102A, BCL6, LAMB2, VILL, TNFSF13B,
ZFP36L1, KHNYN, RAB3D, MST1, GDPD5, EML3, PIK3R1, MNT, HDAC7, GFOD3P, LDB1, WASH7P, TNS2, UNC93B1, GABARAPL1, ADHFE1, ARAP1, C1S, UCN, GSTM5, AC234582.2, CBLN3, FBLN5, P4HTM, SEMA3B,
HR, TNRC18, SLC12A7, CEBPD, ADAM33, CIDEB, JAK3, SELENBP1, CSF1, CTF1, NISCH, HLA-H, ACBD4, DENND3, ACVRL1, PISD, PNPLA2, TMEM79, CLDN7, PTK2B, SSBP4, TCEA3, RGL3, SKOR1, CFD,
MLLT6, C4A, POM121L9P, RP11-958N24.1, RAB11FIP3, GIGYF1, RPL36A-HNRNPH2, GAA, SLC22A17, TMEM200B, TMEM259, ANKRD24, STAT5A, IL10RB, IL17RC, CST3, EDA2R, BTBD2, BTG2, HCG4P7, CDC20P1, C10orf105, HEXD, MIB2, ARID3A,
LTBP4, PHYKPL, CTC-260F20.3, PRPF40B, ORAI3, BBC3, PODNL1, KCNIP2, IKBKB, MXRA8, SYNGAP1, DCN, ADM, SECTM1, AEBP1, CDK10, TNFRSF1A, NFIA, IFITM2, TSPAN4, BTN3A1, CYP27A1, EDNRB, SLC26A11, EFS,
SLC9A9, PGS1, MTHFR, HLA-E, FBLN1, ADGRA2, SGCE, STK11, DKK1, GRIA1, ENGASE, YPEL3, PITX1, SMPD3, CEL, ARRDC1, HCG4P11, NR1H3, KAT8, TWIST2, UBA7, FOXF1, TBX4, RCCD1, SOCS1,
STAT3, THRA, OLFM4, D2HGDH, ALDH3B1, TLE1, SPIDR, ZFTRAF1, ERMP1, GJD3, GGT7, AC008155.1, PBX2, MTHFSD, CNNM3, IFT140, TYMP, RP11-5A19.5, TBKBP1, JMJD7-PLA2G4B, TNFAIP2, PEX6, CLU, MASP1, CYBC1,
FOXF2, MAU2, ITPKC, TRANK1, EVA1C, COL7A1, TBX5, RP11-78F17.3, SLC10A6, TCIM, ISL2, SALL1, TRIP10, ZBTB16, OSBPL5, ANGPTL2, CALCOCO1, KIAA1614, CIMAP1B, F10, ARHGEF25, FCGRT, B3GALT4, PCDH8P1, SNX19P2,
CFAP126, DPT, ADCY3, POM121L7P, TBC1D17, TMEM129, JUND, STOM, SLC38A4, UNC93B2, CROCC, STRA6, ELANE, SH2B1, CD248, MAP3K8, LRRC75B, HDAC10, PLXNB2, CLSTN3, BICRA, SLC27A3, OBSCN, CHKB, FBLN2,
FAXDC2, POM121L3P, GNPTG, ATXN7L2, DAB1, TCIRG1, TRIM8, CCDC71L, WNT2, FAS, OAF, RNF44, NAMPTP1, CH17-472G23.4, SMPDL3A, CHST2, S1PR3, TMEM240, POM121L1P, ANO4, TSPOAP1, PILRA, AKT2, PLEKHA6, YPEL4,
CTDSP2, ACAP3, SOD3, LY75-CD302, GALT, NATD1, CBX6, TBX3, DYRK1B, EIF4BP2, IGFBP4, FBXL8, SVEP1, TMEM35B, NEIL1, ZER1, NUMBL, IRAK3, MAMDC4, CAT, FAM20C, ADCY4, ALDH1A1, GLUL, ANKRD13D
